L-glutamine transport
Xenopus tropicalis, Gene Ontology annotations

The directed movement of glutamine, 2-amino-4-carbamoylbutanoic acid, into, out of or within a cell, or between cells, by means of some agent such as a transporter or pore.

Identifier: GO:0006868
Parent terms: is a neutral amino acid transport; is a L-amino acid transport
Child terms with annotated genes: L-glutamine import across plasma membrane (1)
Aspect: biological process
Evidence codes: IBA biological aspect of ancestor

Genes annotated directly: involved in, IBA (5):
slc38a1, slc38a6, slc38a2, slc38a3, slc38a5
